Organism: Xenopus tropicalis
Source: Gene Ontology annotations
Aspect: molecular function
Evidence codes: IBA biological aspect of ancestor; IEA electronic annotation

Genes annotated directly (1):
- camkk1: enables, IEA

Genes annotated directly: enables, IEA; IBA (9):
camk1, camk2a, camk2b, camk2d, camk2g, camk4, camkk2, LOC100496389, pnck

Genes annotated directly: enables, IBA (9):
camkv, mapkapk2, camk1d, mapkapk5, crnkl1, camk1g, mknk2, camkvl, mknk1

Further genes annotated to more specific terms (4):
calm1, eef2k, phkg1, phkg2

GO term: calcium/calmodulin-dependent protein kinase activity
Calmodulin-dependent catalysis of the reactions: ATP + a protein serine = ADP + protein serine phosphate; and ATP + a protein threonine = ADP + protein threonine phosphate. This activity require the presence of calcium-bound calmodulin.
Identifier: GO:0004683
Synonyms: Ca2+/CaM-dependent kinase activity; calcium- and calmodulin-dependent protein kinase activity; calmodulin regulated protein kinase activity; calmodulin-dependent protein kinase activity
Parent terms: is a protein serine/threonine kinase activity
Child terms with annotated genes: elongation factor-2 kinase activity (1); phosphorylase kinase activity (3)
